Organism: Mus musculus
Source: miEAA, miRWalk GO mature

microRNAs (2):
mmu-miR-17-5p, mmu-miR-223-3p

microRNA set: GO0045110 intermediate filament bundle assembly
